# acyl-CoA 6-desaturase activity

Organism: Xenopus tropicalis
Source: Gene Ontology annotations
Aspect: molecular function
Evidence codes: IEA electronic annotation

Catalysis of the introduction of a cis double bond at carbon 6 of acyl-CoAs, introducing a new double bond between a pre-existing double bond and the carboxyl-end of the fatty acid. Specific reactions include: (9Z,12Z)-octadecadienoyl-CoA + 2 Fe(II)-[cytochrome b5] + 2 H+ + O2 = (6Z,9Z,12Z)-octadecatrienoyl-CoA + 2 Fe(III)-[cytochrome b5] + 2 H2O; and (9Z,12Z,15Z)-octadecatrienoyl-CoA + 2 Fe(II)-[cytochrome b5] + O2 + 2 H+ = (6Z,9Z,12Z,15Z)-octadecatetraenoyl-CoA + 2 Fe(III)-[cytochrome b5] + 2 H2O.

Genes annotated directly (1):
- fads2 (fatty acid desaturase 2): enables, IEA

Identifier: GO:0016213
Synonyms: linoleoyl CoA desaturase activity; linoleoyl-CoA desaturase activity; linoleoyl-coenzyme A desaturase activity
Parent terms: is a acyl-CoA desaturase activity
